Organism: Homo sapiens
Source: Harmonizome dataset COSMIC Cell Line Gene Mutation Profiles
Set type: cell line
Association: gene-cell line associations by mutation of gene in cell line
Measurement: gene mutation by data aggregation

Genes (554):
RUFY4, GLRA4, SALL1, PFKFB3, FOLH1, MAL, DNAH6, DMD, PDCD11, TUBGCP5, PSKH2, SSU72, CYP2J2, IL2RA, PCDHGA2, ITGB1, CMYA5, AP3D1, MUC16, KLHL12, THYN1, TNFRSF13B, SUN1, UGT2B7, DENND2B,
UPP1, RAP1GAP, ALMS1, SPATA7, ZNF725P, MED12L, SP6, NCAN, STOML3, PTH2R, FNIP2, MAP1A, NRROS, TRAPPC12, CEMIP, DPM1, ICAM1, COL5A3, VPS33A, FAF2, MFAP1, SYBU, TOGARAM1, PLCXD2, KNDC1,
TAGAP, CDKL4, APOB, TLR8, MOAP1, ADCYAP1, DNAAF10, CD86, ZCCHC10, SAMD4B, CNTD1, CYP3A4, MAP4K5, SLC10A5, PKHD1L1, COL1A2, CSMD2, MANSC4, ASAH2, EEF1G, TICAM2, CBLC, PCDHB14, PGM2, TMEM53,
BOD1L1, OR4K17, MPHOSPH8, NLRP10, GRIK1, TNS2, USP34, DOCK2, TMC2, TRAPPC5, CFAP263, HEXB, PDE6B, LILRB3, DMRT2, AKAP6, SCLY, SV2C, FRG1, HAUS8, KCNJ3, CCT8L2, BAIAP2, ZSWIM5, GALNT4,
RNF26, LRRC37A2, RDH8, TNS4, NAV3, TM9SF1, ACE2, SPMIP8, ACOD1, ANKRD44, TCP11L1, MRPS22, GOLGA8IP, COL2A1, ZNF229, AADAT, PAX7, PPEF2, ATAD3B, ARMCX6, SLIT1, MUC5B, KIF24, GNAS, NSG1,
WNT3, CDC123, PLB1, MCF2L, CSF1, PTPRT, RGS13, NGEF, NUP205, PTPRF, WDR81, HRH1, LRRC7, IMPG1, OR4C3, SERPIND1, RUMY1, DEFB127, CAMSAP2, COBLL1, H2BC21, SCN5A, WNT4, SEPTIN4, TES,
PTMA, SDHA, PLA2G4E, CD248, ARID4A, TTBK2, ZNF521, PRR16, OTOG, HTT, PILRA, NWD1, ZSCAN23, PLA2G6, ZDHHC8, NOP14, GPR37, RGS22, H3C11, NUP155, SARM1, NDUFA6, MYOF, ALDH1L1, FNDC7,
ZFR2, CASP4, ABCA13, IVNS1ABP, MS4A2, SENP6, ATP6V0A4, KIAA1671, CPM, OTOGL, HAS2, TJP1, PCDHB15, GLYATL1, MYOM3, PDS5B, RFX6, PCDHA12, TBC1D8, ANO9, TMEM108, CDKN3, DOCK6, MYH15, SENP1,
IRX5, MARCHF11, MUC4, IL20RA, RILP, TMEM82, MYO3B, VAC14, MRPS33, QTMAN, SAP130, NBAS, SYT1, LAMB4, FBXO11, MYH6, H2AC6, ITPR1, GOLM2, P4HB, ESS2, CACNG5, CHD9, SYT13, GNB5,
CYP27A1, SLC12A4, LCTL, RER1, SYNE2, REXO1, RUNX2, PAQR8, ITGAX, HSPA8, MAGED1, ZFYVE9, NRXN3, NLRC5, PLA2G4D, IDE, GALNT15, KCNH5, ALPP, IRX2, SCRIB, PBXIP1, NRCAM, URB2, KRTAP10-6,
GPRC6A, ADAMTS19, OLA1, SLC9D1, GPRIN3, TGM7, CCDC9, SLC3A1, TTYH3, SCAPER, SLC7A1, TTN, PITPNM1, OR8B4, LIFR, HRNR, HLA-C, ANKS1A, TBC1D5, FBP1, NLRP14, NOTCH4, PPP1R3A, IPO5, IL16,
ARNT, TSPAN8, KIF26B, KCNU1, VANGL1, TRPM8, KLHL26, LPAR6, USP45, GSPT1, IKZF2, KALRN, EIF3K, MED12, PTPN1, MYO7B, MED1, DCLK1, ZFP90, MAPK14, TTLL5, PAIP2B, JOSD1, PTPN14, ZDHHC16,
QRFPR, LRRC36, GALNT14, PHF10, SIK3, HS6ST1, CDH23, TBX19, KIAA0930, GCC2, UPP2, ACBD5, PLA2G15, DPYD, SRRM1, SLCO5A1, CEP89, KMT2D, HCN3, MYO5B, UBAP2L, RSL1D1, MORN4, INCA1, ASAP2,
ZNF737, ZNF878, PIEZO2, DDX52, RCN2, DHX38, PLCH1, PLEKHH2, ANO7, CNPPD1, RTN1, SLC14A2, ERRFI1, OR4N5, NHERF4, CPEB4, NUTM2G, OPHN1, TET2, OR52J3, GNPTG, PROCR, ADAMTS12, YY2, NF1,
PSAPL1, ZFHX4, TUT7, BLTP1, BCAN, ZNF638, ARHGEF3, TMEM71, GJA1, QSOX1, FBXL14, DNAH7, SLC26A6, ACKR1, RCC1, ITIH4, TYW1, MAGI1, GUCY1A2, MARVELD2, OR5K3, USP48, MYH13, CDCA7L, H2BC4,
TXNDC5, TMED2, CARD6, WDR72, ADAMTS18, SLC17A5, ATP6V1E1, PKD1, CYP4B1, GSTCD, THRAP3, SCAF8, KIF21A, ZNF365, CNOT2, TM9SF2, DDC, SPATA4, CDK8, PTER, ADA2, MYO10, CPD, NIBAN3, BAZ2B,
GIPC3, GJA10, ZNF17, PCDHB16, PCED1B, GABPB2, CEMIP2, PLA1A, TMED1, SYNM, EXOC2, SYCP1, CSPP1, CREBBP, KIT, ZNF536, WDR53, ADCY5, IFNB1, TCF7L2, MPV17, PABPC1, COL17A1, OR1L6, POTEH,
ARHGEF10L, NFASC, ADGRE5, COL16A1, CNOT4, RPTN, DYNC1I1, TMPRSS4, EPHA10, NOVA2, KCNH3, ITGBL1, PCDHG@, BPIFB2, PAPPA, CELSR3, TRIM7, WASF2, ZNF850, CMTM8, SLC22A8, RAX2, TNC, DDX23, MTHFSD,
EML6, ZNF214, ZSCAN5A, CCDC40, PIP4K2A, ZNF480, ADGRG6, CDH8, CNGB1, SYNPO2L, FBXO34, NRDC, ADAM11, GPR15, MUC5AC, EPB42, METTL5, LRRC37B, TTLL4, ABLIM3, OR4A16, HSPA14, GLS, ADAM17, MYO18A,
IRF8, CYP7A1, FASN, RIMBP2, CKAP2L, MRGPRX1, TRIM16L, ANKRD36, CPSF1, ROCK1, ZNF20, CLPX, CRYBB1, NCOR2, ADGRV1, RB1CC1, LAMA3, YBX1, ADTRP, TPRG1, PCDHB8, ATXN2, SLCO4A1, CBLL1, PPP1R12B,
PPM1K, SORL1, DDHD2, ZC3H10, RIMS2, SORCS2, NCSTN, XPO6, CATSPERB, SUZ12, UNC13C, ABCA7, PITX3, ACAP1, RUVBL2, HERC2, GEMIN6, RYR3, MYNN, DCHS1, USP12, HPR, SLC4A2, MRPL58, H4C3,
MFSD11, MARCHF6, SFN, STAG3, ATP12A, CAP2, ANGPTL1, LARGE1, RABGAP1, CEP120, CSAD, TAF1C, ASGR2, TERF1, NEXN, SLC35B3, OR10G4, HEXA, DNAH5, MTERF3, ETV2, WASHC5, HTR2B, AGL, CNGA4,
IFI44, ZNF362, FAM90A1, ITGA3

Gene set: BV-173
